Set: VMRCRCW KIDNEY TenPx01
Species: Homo sapiens
Database: Enrichr library CCLE Proteomics 2020
Set type: proteins with high abundance in a cell line or tissue by mass spectrometry
Resource: https://portals.broadinstitute.org/ccle

Genes (134):
- ABCB1 (ATP binding cassette subfamily B member 1)
- ABCC3 (ATP binding cassette subfamily C member 3)
- ACAN (aggrecan)
- ACO1 (aconitase 1)
- ACY3 (aminoacylase 3)
- ADCY7 (adenylate cyclase 7)
- ADH5 (alcohol dehydrogenase 5 (class III), chi polypeptide)
- ALDOA (aldolase, fructose-bisphosphate A)
- AMD1 (adenosylmethionine decarboxylase 1)
- ANXA3 (annexin A3)
- ANXA4 (annexin A4)
- ARHGAP18 (Rho GTPase activating protein 18)
- ARHGAP28 (Rho GTPase activating protein 28)
- ARHGEF28 (Rho guanine nucleotide exchange factor 28)
- ARL4A (ARF like GTPase 4A)
- ASPHD1 (aspartate beta-hydroxylase domain containing 1)
- BCAR1 (BCAR1 scaffold protein, Cas family member)
- BHMT2 (betaine--homocysteine S-methyltransferase 2)
- BICC1 (BicC family RNA binding protein 1)
- BTBD10 (BTB domain containing 10)
- C1QL1 (complement C1q like 1)
- CACNA1C (calcium voltage-gated channel subunit alpha1 C)
- CACNB3 (calcium voltage-gated channel auxiliary subunit beta 3)
- CAPN6 (calpain 6)
- CCNB1 (cyclin B1)
- CCZ1 (CCZ1 vacuolar protein trafficking and biogenesis associated)
- CDK10 (cyclin dependent kinase 10)
- CES2 (carboxylesterase 2)
- COL25A1 (collagen type XXV alpha 1 chain)
- CORO1C (coronin 1C)
- COTL1 (coactosin like F-actin binding protein 1)
- CRISPLD2 (cysteine rich secretory protein LCCL domain containing 2)
- CRYM (crystallin mu)
- CYP4X1 (cytochrome P450 family 4 subfamily X member 1)
- DAPK2 (death associated protein kinase 2)
- DCDC2 (doublecortin domain containing 2)
- DDX60 (DExD/H-box helicase 60)
- DIPK1B (divergent protein kinase domain 1B)
- EDC4 (enhancer of mRNA decapping 4)
- EDIL3 (EGF like and discoidin domains 3)
- EFR3B (EFR3 homolog B)
- EIF4G1 (eukaryotic translation initiation factor 4 gamma 1)
- ENC1 (ectodermal-neural cortex 1)
- FAM13A (family with sequence similarity 13 member A)
- FBXO9 (F-box protein 9)
- FEM1A (fem-1 homolog A)
- FGD5 (FYVE, RhoGEF and PH domain containing 5)
- GAL3ST1 (galactose-3-O-sulfotransferase 1)
- GAS2L3 (growth arrest specific 2 like 3)
- GLS (glutaminase)
- GLYR1 (glyoxylate reductase 1 homolog)
- GUCD1 (guanylyl cyclase domain containing 1)
- GUCY1A1 (guanylate cyclase 1 soluble subunit alpha 1)
- GUCY1B1 (guanylate cyclase 1 soluble subunit beta 1)
- HACE1 (HECT domain and ankyrin repeat containing E3 ubiquitin protein ligase 1)
- HGD (homogentisate 1,2-dioxygenase)
- HIPK3 (homeodomain interacting protein kinase 3)
- KARS1 (lysyl-tRNA synthetase 1)
- KLHL36 (kelch like family member 36)
- KLHL4 (kelch like family member 4)
- LGALS2 (galectin 2)
- LPCAT1 (lysophosphatidylcholine acyltransferase 1)
- LPIN3 (lipin 3)
- LPP (LIM domain containing preferred translocation partner in lipoma)
- LRRCC1 (leucine rich repeat and coiled-coil centrosomal protein 1)
- LRRFIP1 (LRR binding FLII interacting protein 1)
- LSM10 (LSM10, U7 small nuclear RNA associated)
- MCM10 (minichromosome maintenance 10 replication initiation factor)
- MET (MET proto-oncogene, receptor tyrosine kinase)
- METTL21A (methyltransferase 21A, HSPA lysine)
- MITD1 (microtubule interacting and trafficking domain containing 1)
- MMP3 (matrix metallopeptidase 3)
- MTHFSD (methenyltetrahydrofolate synthetase domain containing)
- MYO15B (myosin XVB)
- NAT9 (N-acetyltransferase 9)
- NATD1 (N-acetyltransferase domain containing 1)
- NDRG1 (N-myc downstream regulated 1)
- NETO2 (neuropilin and tolloid like 2)
- NR2F2 (nuclear receptor subfamily 2 group F member 2)
- NT5C3A (5'-nucleotidase, cytosolic IIIA)
- OSBPL7 (oxysterol binding protein like 7)
- PANK3 (pantothenate kinase 3)
- PAPPA2 (pappalysin 2)
- PDE2A (phosphodiesterase 2A)
- PDZK1 (PDZ domain containing 1)
- PGAM1 (phosphoglycerate mutase 1)
- PHETA1 (PH domain containing endocytic trafficking adaptor 1)
- PLEKHJ1 (pleckstrin homology domain containing J1)
- PLK1 (polo like kinase 1)
- PLK2 (polo like kinase 2)
- POLM (DNA polymerase mu)
- RARRES1 (retinoic acid receptor responder 1)
- RASSF6 (Ras association domain family member 6)
- REXO1 (RNA exonuclease 1 homolog)
- RPGRIP1L (RPGRIP1 like)
- SCHIP1 (schwannomin interacting protein 1)
- SGK2 (serum/glucocorticoid regulated kinase 2)
- SH2D2A (SH2 domain containing 2A)
- SH3BGRL2 (SH3 domain binding glutamate rich protein like 2)
- SHQ1 (SHQ1, H/ACA ribonucleoprotein assembly factor)
- SIPA1L2 (signal induced proliferation associated 1 like 2)
- SLC39A13 (solute carrier family 39 member 13)
- SLC4A4 (solute carrier family 4 member 4)
- SLFN14 (schlafen family member 14)
- SRC (SRC proto-oncogene, non-receptor tyrosine kinase)
- ST6GALNAC1 (ST6 N-acetylgalactosaminide alpha-2,6-sialyltransferase 1)
- STXBP2 (syntaxin binding protein 2)
- STYK1 (STY kinase 1)
- SYCP1 (synaptonemal complex protein 1)
- TBC1D17 (TBC1 domain family member 17)
- TFPI (tissue factor pathway inhibitor)
- THEMIS (thymocyte selection associated)
- THRA (thyroid hormone receptor alpha)
- TMCC1 (transmembrane and coiled-coil domain family 1)
- TMEM132B (transmembrane protein 132B)
- TMEM45A (transmembrane protein 45A)
- TNFAIP8 (TNF alpha induced protein 8)
- TNFRSF13B (TNF receptor superfamily member 13B)
- TNFSF10 (TNF superfamily member 10)
- TNIK (TRAF2 and NCK interacting kinase)
- TRAF7 (TNF receptor associated factor 7)
- TRIM63 (tripartite motif containing 63)
- TSPAN5 (tetraspanin 5)
- TTC38 (tetratricopeptide repeat domain 38)
- TUBA4A (tubulin alpha 4a)
- TYROBP (transmembrane immune signaling adaptor TYROBP)
- UBA6 (ubiquitin like modifier activating enzyme 6)
- UGT1A10 (UDP glucuronosyltransferase family 1 member A10)
- UGT1A9 (UDP glucuronosyltransferase family 1 member A9)
- UGT2B7 (UDP glucuronosyltransferase family 2 member B7)
- VASH1 (vasohibin 1)
- XRCC4 (X-ray repair cross complementing 4)
- ZBBX (zinc finger B-box domain containing)
- ZNF277 (zinc finger protein 277)
